Organism: Homo sapiens
Source: ChEA3 tissue library, fibroblast
Content: genes co-expressed with the factor in samples of this tissue

Co-expressed genes (300):
FOXE3, FRG2KP, HIGD1AP13, RP11-474L11.3, CYCSP19, AC009237.16, RP11-432M8.19, EIF3KP2, BTF3P15, RPS27P26, GEMIN8P2, CTC-352P4.1, RSPH6A, RP11-275F13.3, RP11-848G14.2, SUMO2P15, RPSAP59, RP3-425C14.6, SRD5A1P1, SNRPGP8, RP11-1305N21.3, RP11-228G3.1, NDUFS5P3, RP11-1072N2.2, RP11-342F21.1,
NDUFB10P1, TOMM22P5, NHP2P2, DUS2, PSMB7P1, AC005539.2, VN1R81P, RPL7AP4, MTRF1LP1, AC092570.1, OLIG3, HOXB1, ATP4A, PRRG2, PPIAP7, RP11-557F20.2, HMGN2P24, TRGV5P, RP4-630J13.1, RP11-34P1.4, ANP32BP2, PTCHD3P3, AC019084.7, RP11-115N12.1, RP11-272L13.2,
TGIF1P1, TRGV3, RP13-643D4.1, KRT18P41, DYNLL1P4, RPL35P3, RP11-435P24.2, RP11-128A6.3, POM121L6P, HMGB1P47, SP5, RP11-609L3.2, GS1-531I17.3, BTF3P11, SGCZ, GABRA2, TMEM178A, SDCBPP1, MIX23P5, CA10, RP3-507I15.1, GALP, GPR15LG, RP5-1065J22.2, NPM1P21,
TRAV32, RP11-2A1.1, RP11-421E17.4, IGKV1OR9-2, ADAM5, GALR3, RP11-419M24.4, SLC25A52, NPM1P8, DPY19L2P5, ALG1L6P, RPL23AP44, AC128677.3, OMP, GPAM, AC006539.6, RP11-241F15.7, FAM217A, EEF1GP2, TMA16P1, PPOX, RP11-740N7.4, COXFA4P2, DACH1, CTC-441N14.4,
BP-21264C1.1, RP11-92C4.4, RP11-813P10.2, PDCL3P3, SLC25A5P6, ZNF970P, CTD-2046J7.1, KRT18P18, RP11-1281K21.1, SLC25A6P4, AGTPBP1, RP4-560B9.4, NPSR1, YWHAZP3, LYPD2, HENMT1, CLIC5, SDR9C7, ADAM20P2, SCGB2B2, NUTF2P7, RP3-406A7.1, RP11-170N16.1, TIGD7, RP11-347C18.1,
MTND1P22, RP11-329A14.2, RPL24P7, TOB2P1, AC009237.17, AC009238.7, STMN4, RP11-759L5.2, RPL29P28, RPL12P36, RP11-10K17.3, HNRNPKP3, RPSAP45, RP3-452M16.1, CTB-167G5.3, RPL35P4, RP11-83M16.1, EEF1A1P27, RP11-91A18.1, SDHDP1, BMS1P8, CTB-96E2.2, SLC39A5, RPS26P55, RP11-241F15.1,
CBLN1, HNRNPCP10, RP11-3B12.4, DIO1, INMT-MINDY4, CTB-88F18.4, NTRK2, RAET1G, ATP5F1BP1, RNASE1, ABCF2P1, ACAD10, RP11-1277A3.2, RP11-232L2.1, NBPF22P, AC017079.4, RP11-543E8.2, BNIP3P40, RRN3P2, ASXL3, ACTP1, CD58, HCG9P5, PRPS1L1, RPSAP27,
RP11-486G15.1, SPDYE12, AC104076.2, RAB40A, TPTE2, GOLPH3L, NPM1P43, TESK2, NDFIP2, RP11-201K10.3, RP11-958J22.2, ZDHHC11B, RP11-1006G14.3, RP11-64C12.9, IGFL2, BTN3A1, MTND5P9, HSPD1P18, CTB-20D2.1, SNRPCP20, HNRNPA1P70, SEC23B, GPBAR1, RP11-120B7.1, MT1X,
RP11-156F23.2, RP11-166J22.1, TMEM187, ASS1P6, XRCC6P5, TIGAR, TRGV5, INTS5, RP11-757H14.2, CTB-52I2.4, SNX25P1, ZNF408, RP11-244N20.7, TMPRSS11A, HECTD2, RAD23BP2, KRT18P51, ALG3P1, RPRM, PPP1R14BP2, RPL23AP51, TUBB2A, COX6CP10, KRTAP4-12, CDIP1,
EFL1P1, RP11-1036E20.7, RP11-356M20.1, UBE2L2, PPFIA4, PANK1, ATP5PBP4, RP11-337C18.4, RP11-989E6.13, NPM1P42, RP11-697E2.6, LEMD3, RP13-228J13.10, SLC26A10P, KB-1396H2.2, TRIM6-TRIM34, KRABD5, RP11-261C10.8, GS1-590J6.2, CLEC10A, RP11-82O19.2, EEF1GP3, ENPP4, CCDC178, GP5,
RGS17, PRKACB, RP1-232L24.4, ZSCAN21, AC092569.2, HOXD13, RP11-208G20.3, FAM241B, ZNF816-ZNF321P, WWOX, CHEK2P2, RP11-389O22.4, RP11-356O24.1, RP11-293I14.2, HMGB1P44, DCTN4, SCN2A, SESN1, CCDC112, RP3-339A18.3, KCTD8, CDK5R2, TXNDC16, SERPINH1P1, RP11-87C12.2,
CTD-2623N2.3, PPA2, PIGU, TTLL1, ANKHD1-EIF4EBP3, CUL1, RP11-810O3.2, RAD17P2, KRT18P65, IRX4, GARIN1A, RPL36AP40, RPLP0P7, ANXA3, STX8P1, AC007238.1, RP11-804H8.5, KICS2, RP11-30B1.1, TBL1Y, C6orf15, PILRA, RPL23AP19, RP11-109P14.8, RP11-395B20.2

Transcription factor: HOXA1 (homeobox A1)
